microRNA set: cellular response to insulin-like growth factor stimulus (GO:1990314)
Species: Mus musculus
Database: miEAA, GO Annotations indirect mature

microRNAs (73):
- mmu-let-7b-5p
- mmu-miR-133a-3p
- mmu-miR-144-3p
- mmu-miR-148a-3p
- mmu-miR-152-3p
- mmu-miR-15a-5p
- mmu-miR-17-5p
- mmu-miR-181a-5p
- mmu-miR-185-5p
- mmu-miR-18a-5p
- mmu-miR-1952
- mmu-miR-19a-3p
- mmu-miR-19b-3p
- mmu-miR-1a-3p
- mmu-miR-200a-3p
- mmu-miR-203-5p
- mmu-miR-205-5p
- mmu-miR-20a-5p
- mmu-miR-214-3p
- mmu-miR-216a-5p
- mmu-miR-217-5p
- mmu-miR-21a-5p
- mmu-miR-223-3p
- mmu-miR-23a-5p
- mmu-miR-26a-5p
- mmu-miR-26b-5p
- mmu-miR-296-3p
- mmu-miR-298-5p
- mmu-miR-29a-3p
- mmu-miR-29b-3p
- mmu-miR-301a-3p
- mmu-miR-3065-5p
- mmu-miR-3090-5p
- mmu-miR-30e-5p
- mmu-miR-324-3p
- mmu-miR-329-3p
- mmu-miR-335-3p
- mmu-miR-340-5p
- mmu-miR-344d-3p
- mmu-miR-344e-3p
- mmu-miR-346-3p
- mmu-miR-3473a
- mmu-miR-362-3p
- mmu-miR-362-5p
- mmu-miR-365-3p
- mmu-miR-369-3p
- mmu-miR-374b-5p
- mmu-miR-410-3p
- mmu-miR-434-3p
- mmu-miR-466d-5p
- mmu-miR-466f-5p
- mmu-miR-466h-5p
- mmu-miR-466i-3p
- mmu-miR-466i-5p
- mmu-miR-466j
- mmu-miR-466k
- mmu-miR-466l-5p
- mmu-miR-466m-5p
- mmu-miR-466q
- mmu-miR-486a-5p
- mmu-miR-494-3p
- mmu-miR-499-5p
- mmu-miR-541-5p
- mmu-miR-568
- mmu-miR-669m-5p
- mmu-miR-677-5p
- mmu-miR-680
- mmu-miR-687
- mmu-miR-690
- mmu-miR-696
- mmu-miR-758-3p
- mmu-miR-7b-5p
- mmu-miR-9-5p
